Organism: Canis lupus familiaris
Source: Gene Ontology annotations
Aspect: cellular component
Evidence codes: IBA biological aspect of ancestor; IEA electronic annotation

Genes annotated directly (4):
- A0A8I3N7J8: is active in, IBA
- ATG4B (autophagy related 4B cysteine peptidase): is active in, IEA
- MAP1LC3C (microtubule associated protein 1 light chain 3 gamma): is active in, IBA
- YKT6 (YKT6 vesicular SNARE protein): is active in, IBA

Genes annotated directly: located in, IEA (32):
A0A8I3MXE7, ATG16L1, ATG9A, ATP13A2, ATP6AP2, CALCOCO2, CHMP1A, CHMP2A, CHMP2B, CHMP3, CHMP4A, CHMP4C, CHMP7, ENTPD4, LAMP1, LAMP2, LOC100683203, RAB24, RAB2A, RAB2B, RAB30, RAB7A, RB1CC1, SNAP29, TM9SF1,
TMEM150B, ULK1, UVRAG, WDFY3, WDR81, WIPI1, WIPI2

Genes annotated directly: is active in, IBA | located in, IEA (6):
ATG12, GABARAP, RUBCNL, STX17, TECPR1, TEX264

GO term: autophagosome membrane
The lipid bilayer surrounding an autophagosome, a double-membrane-bounded vesicle in which endogenous cellular material is sequestered.
Identifier: GO:0000421
Synonyms: autophagic vacuole membrane
Parent terms: is a vacuolar membrane; part of autophagosome
Child terms with annotated genes: amphisome membrane (7)
